Gene list: CTCF lung mm9
Species: Mus musculus
Database: Enrichr library ENCODE TF ChIP-seq 2015
Set type: target genes near binding peaks of a transcription factor in ChIP experiments
Resource: http://genome.ucsc.edu/ENCODE/downloads.html

Genes (2000):
Hexim1 1700051A21Rik BC024582 Tle3 Kctd11 Lpcat4 D330041H03Rik Cyba Nupr1 Rfc2 Grhpr Grk5 Mtdh Pi4k2b Hoxc5 P3h3 Or2c1 Eva1a Tpd52l1 Abcd4 Mrps23 Ehd3 Slc25a37 Gpr135 Pcbd2
Frmd6 Gm13283 Trrap Ppef2 Txnrd2 Ralgapa1 Cryba2 Hbq1b Them6 Ddo Acot11 Hoxc10 BC026585 Tph2 G0s2 C87436 Golgb1 Gm6644 Cacnb3 Prdx1 Rtbdn Mir1932 2810442N19Rik Sap25 Dnmbp
Ly6g5b Il20ra A730043L09Rik Zfp319 Tmcc3 Tango6 Rps19 Raet1a Atp5me Thap11 Nt5c1a Utp6 H2-T11-ps Poc1a Ppp5c 1600014C10Rik Icosl Esco1 Catsperz Nat8f1 Entpd7 Sfxn3 Atf3 Tfap2a Fam98a
Qser1 1600029I14Rik Osbpl7 Mgat5b N4bp2l2 S100a13 Zfp882 Myo1h Epha1 Zbtb10 Ccdc38 Elmo1 Col27a1 Hoxa10 Paqr8 Pgam5 C230035I16Rik Pagr1a Pnn Tmem138 Bcas1os2 Ints15 Dll3 Slc39a8 Dennd10
Zzz3 Neu1 Cdk6 Grk4 Rcc1 Mbd4 Hbq1a Gnptab 1700110K17Rik Usb1 Paip2 Tmem87b Ppp1r21 Tctn3 Ankrd6 Neurl1a Pard3 Arl5c 4930432J09Rik Mrpl33 Slc7a7 Ap1ar 4632415L05Rik Cdipt Tmem51os1
Mir5130 Tchp Adar Itga9 Tmem65 Vwa8 H2bc26 Cnksr3 Mesp1 5031425E22Rik Abca3 Usp2 Cd55 Ift38 Csgalnact1 Bbc3 Ess2 Dhfr Zc3h12c Rpl13a Ugt1a7c Rps5 Snhg17 Wnt11 Arrb2
AV051173 Gclc Tor1aip1 STXBP3A Ptpn2 Miso1 Lmtk2 Mical3 Gli2 Slc4a8 Gm5126 Cpne8 5530601H04Rik Cdc42ep2 Ccr10 AW146154 Zfp595 Spin1 Bscl2 Spr Sack1e Ints14 Gosr1 Mllt1 Lrrc41
Vps16 Srd5a3 Elf3 Ccny Haus7 Slc26a6 Alox12e Mis18bp1 Parm1 Amz2 Grb14 Rdh11 Lrp2bp Cyb561a3 Ndufb7 Zpbp Pik3r5 Pimreg Comt Morc1 Scn8a Srgap1 Anks1 1700028E10Rik B4galnt1
Usp47 Myof AA387883 Syn3 Tfeb Nomo1 Swsap1 Dazl Yif1a Bola2 Pcdhga9 Gm13546 Phf11d Ifih1 Rasgef1c Cntrl Mthfd2l Cnnm3 Raver2 Gnas Trmu Cnih1 Disp3 Igfbp7 Apol7a
Amotl2 Aipl1 Cox11 Arhgap39 Ror1 Psmd11 Ctsc Cst6 Adra1b Polr3e Sars2 Cyren Fam219a Zfp746 Zfp647 Vegfa Glt6d2 1110004F10Rik Neurl2 Gng2 Plxna2 Ints10 Farp1 Tekt5 Pcdhga10
Zfp688 Radil Fanca Alpk1 Fance Aadat Cpsf1 Bace1 Fhip2a Rnf8 Shcbp1 CML3 Tspan1 Tmem220 Secisbp2 H6pd Htr3b Fbxl9 Cox15 Get1 Cspp1 Mbnl3 Stum Mir130a Vgll4
Dynlt5 Bclaf3 Slc5a6 Snhg15 Pou2f1 Pcsk7 Setmar Amfr Trav3-3 Btbd6 Edrf1 Tmed2 1700020M21Rik Slc25a38 Vps37d Zc3h3 Atp6v1g2 Idua Hcn3 Dut Mrap Cntfr Npas4 Sell Gdpd1
Pear1 Acly Bysl Ctnna1 Pdgfrl Chmp1b2 Wdfy2 Trim30d Serinc3 Ascl4 Mcm3ap Slc25a10 Ackr3 Zfp85os Acvr2a Ferry3 Klhl24 Nsg2 Rasd1 Nus1 Ak3 Abhd18 Sfn Rufy4 Nek3
Uqcc2 Ythdc2 Med11 Gdi1 Scaf11 Spag6 Rbm48 Lzic Psmd8 Ankrd52 Mmgt2 Rai14 Rhoc Ptprm Ube3d Lrrc75a Nfatc1 Rnf14 Dpy19l4 Polm Snhg8 Tlr3 Cux1 Gna14 Fmc1
Rbm39 Slc46a3 Tal2 Tgfb1 Gata3un Flii Fam171a2 Ptpn12 Dusp28 Frs3 Tmem92 Tafa3 Tedc1 Rab13 Nxph3 Polr1f Hbegf Il7 Mir449c Nlrx1 Narf Bspry Phkg1 Ccna2 Gpi1
Cideb Gatb Atp5mj Pomk Ca13 Ammecr1l Defb21 Hs1bp3 Dna2 Met Matr3 Prss48 Fam76b Cstdc2 Rnf139 Irak1 Rnd3 Noc3l S100a1 6530402F18Rik Ubl4a Mir1893 Glipr1l1 Ovca2 Ngdn
Fads2 Calca D330050G23Rik Ap1m1 Cdkl5 Dnai1 Cog2 Tuba1a Gpcpd1 9530082P21Rik Foxred2 Ttll4 Prss41 Smtnl2 Matcap2 Pde4a Nt5c Unc5b Zfp54 Capn2 Xkr6 Cxcr4 Thap2 RAB1 Xrcc5
Map2k1 Arsb Shroom1 Mettl25b Prep Cuedc1 Spmip4 Pcdhga7 Hmgn5 Ikbkg Erap1 Mrm1 Lamc1 Atl1 Cflar Rps19-ps3 Ipo9 Mapk1ip1 Nudt17 Megf10 Mir187 Ttll1 Trappc3 Fchsd2 Pbld2
Ntrk1 Sik3 Fhip2b Faim Mthfd1l Myh11 Pnma1 Oma1 Or52n4 Ripor1 Zfp2 Gstm2 Tmbim4 Mad2l2 Nob1 Map3k20 Ctcf Pigc Tmem141 Tnfrsf11a Rtl9 H4c11 C1ra Mbd1 Tinf2
Rraga C030006K11Rik Rsph6a Git1 Arrb1 1700072B07Rik Fuz 1700010I14Rik Tmem208 Samd9l H2ac15 Mettl2 Bod1l Ezh1 Tomm40l Zfp677 Trappc6b Arid3a Pomt1 Pmm1 Chek2 Slc35d2 Rnd2 Bdh2 Phldb1
Pcdhb17 Cep164 Eif2s1 Cep85 Myo5b 9330175M20Rik Fignl1 Eml4 Map3k5 9330020H09Rik Mad1l1 Lamc3 Zfp637 Mir103-1 Gng8 Grik4 Bcl9l Slitrk5 Dnmt3a Snai1 Celf5 Gpsm2 Rmnd5b Pipox Ehd1
Peak1 Sgcz Rmc1 Mettl25 1700037C18Rik Cd2ap Sf3b2 H1f2 Fam171a1 Ccdc150 Pnisr 6820431F20Rik Slx1b Crocc Tpr Pdgfd Tnfaip3 4930412C18Rik Slc1a4 Dnajb9 Hes5 Tmem134 F3 C1rb Slc25a45
Sdf4 Gadd45gip1 Chmp1a Dnpep Ydjc Gys1 Adh1 Hpdl Gadd45a Gimap5 Sqor Ext2 Nrg2 Eif2s3x Fntb Ect2l B3gnt3 Mir148b Mif4gd Cemip2 Zeb2 Gm13286 Gm15910 Ndufs2 Lrrc8c
Mrm2 Uimc1 Cyp24a1 Drc2 Necap2 Fnta Ccdc102a Thra Sh3glb2 4930556M19Rik Trappc3l Rad54l Stk4 Clybl Cdc42bpg Prkaa1 Ap5b1 Gbp2 Socs1 Acot2 Sgsm1 Mir759 Sh3gl2 Gm20753 Cxcl3
B230208H11Rik Tnfrsf21 Aldh7a1 Zfp777 Zfp704 Adnp Znrf2 Plekha2 Bicdl2 Armc5 Olfml2a Gabpb2 Gas2l1 Rpl38 Upk2 Stag2 Cyp1b1 Spata6l Zdhhc18 Ptp4a2 Dgcr6 C920006O11Rik Prss57 Tmem11 AI413582
Glipr2 Slc39a13 Ccdc59 Trp53i11 Ddx20 Ppp1r13l Spsb2 Hddc3 Phrf1 BC004004 Klhdc3 Wwtr1 Arhgef28 Med19 2310030G06Rik Tox Jrk Snph Cpn1 Rgcc Ppa2 Atxn3 Ybey 1700007F19Rik Ppp1r9a
Cpox Sybu Hmcn1 1700003M07Rik Rffl Rev1 Bptf Stk32b Irs1 Polrmt Plxna4 Pcgf1 Daam1 Dse Zfp280b Fbxo43 Msh3 Tonsl Prrc2c Psmc4 Sdk1 Abl1 P3h4 Icam2 Drc4
Gm5468 Abr Ift46 Dvl1 Tmem106c Ndufa6 Grin3a Dctn1 Rnf207 Nhej1 Tcerg1 Ehd2 Mgat4b 1700049E22Rik 1700069L16Rik Mrpl39 Pcdhgb5 Entpd6 Ccdc90b C1s1 Hspa8 Macroh2a2 Rwdd3 Mrps14 4933412E12Rik
Gda Copg1 Ecd 1700018L02Rik Pigw Mecom Hipk3 Plekhg4 Tmem242 Carm1 Slc35b1 Adra1d Top3b Polr2h Per2 Ttc21b Slc35b2 Tprkb Zfp202 Hnrnpdl H2ax 4632428C04Rik Clic5 Fam220a St6galnac3
Nfe2 Dnttip2 Ddt Rgs20 Ube2d2a Foxo6 Nrip1 Tram1 Slc38a2 Ush1g Drc8 Igsf9 Rpl27 Fam3a Hapstr1 Adora2a Pdrg1 9430083A17Rik Ddx46 Mrps33 Timm22 Iqgap2 Nek7 Dlgap4 Rrp9
Gfm1 Smbd1 Fam131b E030030I06Rik Gm14169 Rab29 Epb41l4aos Ppdpf Ccbe1 Clec2h M6pr Gstp1 Zfp710 Syngr1 Wwox 1700047G03Rik 2900005J15Rik Setd2 Foxj1 Pcdhb4 Snhg26 Lrp10 Idh3g Mars1 Alkbh7
Adam32 Oacyl Zbed3 Stxbp4 Rfc4 Fkbp7 Airn Col6a2 Spats2l Ccdc142 Ctso Akap17b Fam149b 1700034H15Rik Elfn1 Rps6ka1 Fh1 Fxr2 Nfkbia Rgs6 R3hcc1l A630001G21Rik Sft2d2 Tbx3os2 Kctd18
Cfap43 Phlpp1 Ripk1 Zbtb16 Phldb2 Zfp949 Cgnl1 Pds5b Map4k5 Dusp7 Npc1 Cdkn2b Ocrl Alox12 Slc25a5 Snord99 Ahrr Cyp1a1 Aifm3 Mtf1 Gpr160 Mynn Cblc Steap1 Tsen54 Bcl2l13
Mnd1 Cdk2ap1 Kcnj11 Got1l1 Commd1 Gaa Asic5 A730008H23Rik Snora61 Ttc39c Zfp948 Kmt2e Lama1 Mdm2 Socs3 Rbis Fmnl3 Uggt2 Zbtb41 Limk2 Mettl5 Tpcn2 D030056L22Rik Slc16a9 Usp51
Myo1b Rps3a1 Nup210 Meaf6 Rab3ip Ocel1 Sct Usp43 H4c6 Pcdhgb1 2810403D21Rik Pknox2 Cebpa Dsel Grpr Laptm4b Gm10584 Agpat2 Rae1 Dpp9 Tas1r1 Atp6v1d Zbtb39 Rnf214 Atp1a1
Sco2 Usp22 Alpl Sdc1 Ajuba Stk40 Dpp8 Nme6 Snx18 Ppp1cc Npdc1 Megf8 Epdr1 Smarcc2 Fam199x Asap2 Pih1d1 Aldh5a1 Vsir A230108P19Rik Myl6 Mapk1ip1l Rhot1 Tsc22d3 Tmx2
Adck5 A330048O09Rik Epb41l4b Dhx16 4930481A15Rik Kxd1 Atad2b Hoxa5 Fzd8 H2-T24 Pkdrej Ttc19 Erfe Nudt1 Cdk17 Pnp Garem2 Ube2f Serpinb6b Nckipsd Lig4 Tmem260 Dand5 Scpep1 Crk
Rhox11 Bbs10 Sack1d Nek5 Cdk18 Hyou1 Nat8f4 Retreg2 Akr1b1 Pgcka1 Wnt1 9530052E02Rik Pxylp1 E030013I19Rik Rxfp3 Timeless Ankrd39 Tamm41 Pop5 Prr13 Mthfd2 Ift122 Serpinb6a Sdhaf3 Foxd2
Ppfibp2 Wipf2 Tagln2 Ppp4r1 Tgfb1i1 Snord110 Nt5m Cebpd Rbm46os Ctc1 Prmt2ip Creb3l1 Rin2 Haspin Gclm Zc3h7a Ino80d Glyr1 Foxs1 Gm17762 Zfp639 Slc25a1 Elob 4930523C07Rik Fam241b
Dop1a Fbxo33 Atxn7l1 BC003331 H2bc15 Rnasel Tpd52l2 Fam221a Klhl11 Cul5 Sema3g Rpp14 Slc25a28 Palm Pik3ap1 Ruvbl2 2410124H12Rik Atg16l1 Rpp21 Nbn H2ac21 0610040F04Rik Tm7sf2 6720483E21Rik 2900060B14Rik
B130024G19Rik Garem1 Itpk1 Mettl24 Cntnap1 Lurap1l Arl8b Sec24b Vipr1 Mrps12 Cpne4 Aldh1a2 Slc34a2 Ddx41 Tmem126a Rnf181 Dusp12 Lrrc3c Mgst3 Septin2 Eeig2 Cldn1 Gm20754 Prkag2 1110032F04Rik
Gdpd2 Pold1 Erich6b A330023F24Rik Wdr81 Rprm Amigo3 Brwd3 Rnf141 Dipk1a Foxd2os Itgb1 Tssk6 Trio Spice1 Zc3h15 Fam20a Ifnb1 Tmeff2 Acaa1b Sema3d Rab4b Naprt Ryr2 Fbxl22
Zfp592 E230016M11Rik Dpy19l1 Cln5 Arl5b Nrtn 4930546K05Rik Mapkapk3 Zfp64 Midn Plcb1 Rsf1 Rflnb Mapk3 Adpgk Snx11 2310069G16Rik Mrps26 Lix1 Yipf6 Smim12 Grhl1 Smyd3 Nfkbil1 Gm3336
Zfp90 Lamtor2 Cbx2 Lipg Pfn4 Prkab1 Fcho2 Lacc1 Pcdhga1 Gstm1 St6gal1 Snora24 Kif26a Map3k9 Mrgpre Dhrs4 Nr2c1 Ndufab1 Kidins220 Zbtb33 Fbxo32 Morn3 Gm15008 Dock8 Cyb561
Bmyc Clcn4 Pcnt P3h2 Nkd1 Snora16a Sbk2 Cpe Ssr4 Rasgrp1 C1rl Lyzl4 Kif1b Clpb 1700025N23Rik Khk Tmem150a Rint1 Scarb2 Pprc1 Sat1 Pdlim3 Slc37a2 Plekhg2 Abcb8
Nudt8 Stag1 Lmbrd1 Smim8 Zc3h12b Sycp2 Ilf2 Hjurp Sox15 Itga3 Ddias Mrpl23 Pcyox1l Cnppd1 Timp2 Vps35l Nop14 Taf15 Rufy2 Spag7 Tbc1d4 Ndufv1 Ciz1 Mir3086 Disp2
Ylpm1 Ttc34 Marveld3 Zfp764 Wfdc10 Chst7 Ccnl1 H4c14 Ark2n 1700016H13Rik Twsg1 Osbpl3 Gm2762 Adap1 Gm14379 Relt Rin1 BC020402 Ppp4r3b Trim2 Pik3c2b Kifc5b Cnnm2 Gbe1 Man2a2
Inava Prpf18 Zcwpw1 Ppp1r14a Dapk1 Bpifb1 Mettl27 Btc Mien1 Ube2e3 Kctd6 Dlg3 B3galt6 Pax1dt Gtpbp4 Map3k15 Aqr Tiparp Necap1 Lpcat3 Cnn3 Pabpc4 Zfp788 Eif3f Pip5kl1
Atp8b5 Vcf2 Erich2 Apba1 Fam43a Crbn Ccdc85a Brd7 Lrig2 Nemp2 1700017G19Rik Hdlbp Zfp398 Parp3 Sema3f Pgap2 Erlin2 Nle1 Mir3960 Trim30a Tent5b Ptpru Tmem14a Kazald1 Mat2a
Tspoap1 Tesmin Bcl7c Ccdc121 Mfsd6l Pcdhga11 Zfp341 Cracr2b Mlst8 Nfkb2 Xtbd1 Fosb Zcchc4 Nol9 Tmem67 Pinx1 Gm3086 Deaf1 Sgpl1 Rgs9 Cib2 Rabggta Atcay Sema4g Tmem62
Tirap Pparg Capn8 Tstd3 Dph3 Mmgt1 Fam151b Nme1 Ptprv Rrm2 Bcl2l11 Tmem94 Mir1199 Ajm1 Thrap3 Peg10 Gpx8 Ca2 Caskin2 Msrb2 Traf5 Cdh22 Elovl2 Mob3b Peg12
Rubcnl Sdad1 Ctsa BC030867 Ppp1ca Myrip Abca2 Phyh Mc3r Scrn2 Ccdc6 Dnlz Tfdp2 Rps26 Slc37a1 2310069B03Rik Atf7ip Marf1 Cops5 Mme Eef1e1 Zfp212 Lpar3 Tap2 Nol7
Renbp Rpl37 Accs Pde5a 4833439L19Rik 4930405A21Rik Cachd1 Gm16897 B3glct Atp6v0d1 Gtf2h2 Atp2a3 Eps8l2 Vkorc1 Bms1 2700070H01Rik Eogt Irf9 Cfap100 Il18r1 Kctd19 Antxr1 Eef1akmt2 4930465K10Rik Slc22a4
Zfp638 Crisp2 Mettl21a Mycn Flrt3 Kcnip1 Arf6 Nipal3 Kptn B230217O12Rik Haus8 Trex1 Lgi1 Necab2 Ythdf2 Fgfr2 Gulp1 Matn2 Pcdhac1 Rps29 Zfp868 Zswim7 Neu3 Atp5f1c Lmo1
Insyn2b Fbxo7 Mrpl20 Ptpn7 Grcc10 Itga8 App Limd1 Rasl11a Arid2 Hic1 Hs3st1 Ms4a19 Myo9b Apobec3 Plxna1 Ago1 Fbxo6 Avl9 Tbx3 Taf1c Pou2af3 Pstk Frg1 P2rx5
Prkn Errfi1 Dyrk3 Cemip Nsun6 Dusp8 Adamtsl5 Zfp747 Mir5132 Rab10os Kif23 Ndufa12 Prkag2os1 Med20 Fbxo47 Faf2 Malat1 Ndufaf4 Ube2i Ppif Gstm6 Cenps Arl4a Pced1a Abt1
Pcnx1 Slc2a12 Arhgef39 Zfp12 Traf6 Usp27x Tmem200a Pcdhgb6 Uqcc5 Cr1l Man2c1 Ppp2r2d Smap2 Asf1a C2cd4b Rfc3 Brpf3 Wbp2 Gata6 Slco5a1 Homer3 Map7 Ndufv2 Smpdl3b ORF61
Bsg Tcf25 Rpl32 Uaca Saal1 Ablim3 Cd200 Alkbh2 Asl Slc13a5 Sulf2 Nkiras2 Atxn2l D630045J12Rik Adra2b Mcm7 Rps15 Rps20 Inpp5e Def6 Il6 Rps17 9530026P05Rik Syt8 Chrna7
Atox1 BC051628 Rars1 Ptgfr Phlpp2 Dnase1l3 Tnk2os Nrarp Pak1ip1 Pkm 1700045H11Rik Cgref1 Gm10825 Mtcl2 Nxpe3 Mapk9 Ttpal Cbr3 Fgf7 Extl3 Nrxn2 Swap70 Snx16 N4bp2 Nsmce4a
Mrps16 Nkd2 Agfg1 Plpp5 Tert Cep162 Ddah2 Gcc1 Zfp568 Otud3 Fbxo42 Slc22a23 Ramac 1700003G18Rik Tfap4 Rpl7l1 Rabif Ctsh Lats1 Lims2 1700016P04Rik Dagla Uckl1 Gmeb2 4833412C05Rik
Reps1 Med18 Atpsckmt Mctp1 Prag1 Sorl1 Mast1 Krt8 Trim65 Ttc32 Apbb2 Pex1 Paxbp1 Serpinb9 Unc13d Ubqln4 Tspan6 4930473A02Rik Tbc1d25 Rbpjl Ly6k Gfi1b Kif13a Vwce Ankrd46
Abhd14b Adam17 C1galt1 Btbd16 Gm15408 Psmd1 Mir762 Mapk14 Ctbp1 Apex2 Gm17801 3110040N11Rik Slc30a5 Zdhhc1 Cdk5r1 BC065397 Mrpl38 H13 Rtn2 Znrf1 Ppox Tgm2 St8sia1 Rnf43 Tmem51
Defb36 Slc47a2 Acot9 1700022H16Rik Slc25a22 Cutc Alcam Plpp2 Tpt1 Lrwd1 Elf4 Cacybp Cab39 D5Ertd605e Atxn1l Alyref2 C1ql4 Tbc1d21 Spty2d1 Bace2 Dnajc12 Tspan13 Aurkaip1 Slc60a2-ps2 2610005L07Rik
Fam234a Sema6d Cd300lg Ncoa1 Idh1 Dbnl Lyrm9 Shisa2 Usp42 Aip Fsd1l Pisd-ps3 Hsh2d Exo5 G630025P09Rik Zfp809 Prkag3 Hif1an Zfp61 Cenatac Vps4a Nxnl2 Rhbdf2 Usf1 Zfp593
Fpgs Lrrc49 Barx2 Msl3l2 Kdm3a Rusc2 Rpgr Nudt12 Zfta Spns2 4933427E11Rik Pkn3 Spag1 Afap1l2 Ccnb1 Ccdc122 Tmod4 Atmin Elovl1 Rexo1 Alkbh4 Celf1 Mrps2 Rasal1 Tab1
Zyx Cadm1 BC125332 Upf3a Peg13 Plxnc1 Pafah1b3 Trib2 Mfhas1 Mtus2 Gm2011 Pcdhb3 Sgsm2 Smim1 Sh3pxd2a Gm9920 H2ac25 Rdh14 Dgkz Sufu Fgfbp3 Ank Rnpepl1 Mir718 Synj2
Itprip Adra2a Stard5 Bambi-ps1 Ypel5 Atp5f1d Pisd-ps1 Exog Fgd6 Cyp2j9 Mir2137 Chd9 Ppp2cb Tmem191 DUSP13 Firre Dapk2 Dnm1 Slc9a4 Mmp17 Slc12a9 Nae1 Prss50 Cebpb Ripor3
Rpp30 Gm13277 Thnsl2 1700028I16Rik Rcan2 Pnp2 Chad Slc61a1 Zfp560 Hsd3b7 Sgce Clu Gm7457 Snhg11 Galnt10 Pcdhga5 Ube2ql1 Eif5a Cerk Mycl Ercc4 T2 Actr1b Pcdhga2 Gsto2
Slc35f1 Minpp1 Ptpn9 Dusp1 Sys1 Trappc5 G530011O06Rik Gtsf1l Snapc5 Fasn Plcb3 Cul4a Cenpb Slc16a11 Gab1 Myc Ermp1 Stoml1 Oat Calhm5 Spata33 Clec2d Grk2 Fxn Inpp1
Ddb1 Tpgs1 Rnf215 Zfp41 Uck1 Tex48 Prss32 Tomm5 Coro2b B230217C12Rik Atg5 Aars2 Sox11 Tjp2 Hcrtr1 Ptprr Dcxr Tafa2 Oxct1 Setd7 Stmp1 Nop10 Usp9x Dctpp1 Fam161a
Ndufaf3 Vamp5 Arhgap42 Myo19 Ltbp1 A830018L16Rik Iffo1 Tmem82 Naa20 Pcdhga12 Deptor Sik1 Prcp Psip1 Tnfrsf11b Tmem38b Ap5s1 Ttll13 Zfp282 Mreg Asf1b Plk2 Ciao3 Gimap8 Synm
Nod1 Erc2 Pfkl Coasy Eps8 Acyp2 Itih1 Scn3a F730043M19Rik Aldh16a1 Tmem44 Pde8b Gle1 Man2a1 Gm10649 Ccdc126 Gpr39 Kremen2 Coil Bend3 Rassf3 6530411M01Rik Arhgef17 Nr1h3 Ppp1r9b
Spock1 Cdc123 Timm21 Nkpd1 Pld2 4930511A02Rik Dstyk Arl4c Mfsd8 Lsm4 Mrpl17 Isg20l2 Coro1c Ulk2 Faap100 Ap1m2 Zfp619 Spart Sesn3 Ephb3 Endov Tshr Bak1 Nhs Galnt4
Ncbp3 Katnbl1 Kctd12 Oxnad1 Tmem201 Snora17 Liat1 BC037704 Scaf8 Cxcl1 Wdr5 Yipf1 Ppp2r2a Rab32 Cfap276 Diras2 Rbm15b Lrrc59 Sdf2l1 Rpl10a Dtd1 Sppl3 Ago2 Bambi AW495222
Itga10 Taco1 1110038B12Rik C130074G19Rik Rex1bd Plcl2 Taf6l Mpped2 Clcn3 Rerg Ubn1 Aire Utp3 Bcl7a Gnl3l Cavin2 1810034E14Rik Fam3c Stim1 Map2k7 Morf4l2 Ttll6 Tuba4a Spg7 Klf6
Icam4 Dhrs13 Catip Trim14 Rai1 Rilp Cwf19l2 Abca8a Rbl1 Plpp6 Tgfa Abcc5 Mapt Denr Pir H3f3b Thumpd1 Gigyf1 Btf3 Thbs1 Zfp773 Ttyh1 Ralgapb Dhx34 Letmd1
Pcdhgb4 Fam228b Nphp3 Tmed4 Snhg7 Vezt Bola3 Plekhg1 Zfp65 Pxn Mcph1 Tcea2 C330018D20Rik C1qbp Kin Il27ra Itga4 Pds5a Gm6938 Cox14 Sirt7 Dtymk Snx33 Pdxdc1 Rpl36a
Pcdhgc3 Ro60 Hebp2 Ywhag Ptms Fadd Ankrd13d Zfp783 D630041G03Rik Anp32b Cnep1r1 Pcid2 Syt7 LHFP Ccnt1 Kifap3 Fads1 Pafah1b1 Fnbp1 Mrps18b Eri1 Fkbp2 Mcidas Tomm22 Fam222a
Fbxo34 Cdk20 Zfc3h1 Wbscr25 Ino80dos Mdp1 Cyb561d1 Itga2 Rbm45 Brk1 P4ha1 MIR1965 Tigd2 Ing5 Amdhd1 Boll Tppp3 Rhoq Zfp786 2210417A02Rik Nit2 Repin1 Carmil1 Snora44 0610039K10Rik
Ykt6 Sertad1 Tlr2 Haus4 Klhdc9 Hpn Ldah Prpf4b Ccnc Lrrc36 Nudt5 Zfp696 Mir484 Slc35d1 Uchl5 Aamdc Nifk Pcdhgb7 Gzf1 Efcab6 Meltf Cdc73 Ankrd44 Slc35e4
